# GOBP_GASTRIC_MOTILITY

Organism: Homo sapiens
Source: MSigDB 2026.2.Hs, GO biological process

gastric motility

Members (5):
GHRL, GHSR, NMU, NPPC, NPR2

Exact source: GO:0035482
